Gene set: regulation of protein localization to membrane
Species: Homo sapiens
Database: Harmonizome dataset GO Biological Process Annotations 2023
Link: http://amigo.geneontology.org/amigo/term/GO_1905475
Set type: biological process
Association: gene-biological process associations from curated gene annotations
Measurement: association by literature curation

Genes (29):
- ACTB (actin beta)
- AKR1B1 (aldo-keto reductase family 1 member B)
- APPL1 (adaptor protein, phosphotyrosine interacting with PH domain and leucine zipper 1)
- CDK5 (cyclin dependent kinase 5)
- CLN3 (CLN3 lysosomal/endosomal transmembrane protein, battenin)
- CRIPT (CXXC repeat containing interactor of PDZ3 domain)
- FYN (FYN proto-oncogene, Src family tyrosine kinase)
- GBP1 (guanylate binding protein 1)
- GPC1 (glypican 1)
- GPC2 (glypican 2)
- GPC3 (glypican 3)
- GPC5 (glypican 5)
- GSN (gelsolin)
- INS (insulin)
- LDLRAP1 (low density lipoprotein receptor adaptor protein 1)
- MMP14 (matrix metallopeptidase 14)
- NECAB2 (N-terminal EF-hand calcium binding protein 2)
- PDZK1 (PDZ domain containing 1)
- PRKN (parkin RBR E3 ubiquitin protein ligase)
- SIRT6 (sirtuin 6)
- SLC5A3 (solute carrier family 5 member 3)
- SPTBN1 (spectrin beta, non-erythrocytic 1)
- STX7 (syntaxin 7)
- STX8 (syntaxin 8)
- VAMP8 (vesicle associated membrane protein 8)
- VPS4A (vacuolar protein sorting 4 homolog A)
- VTI1B (vesicle transport through interaction with t-SNAREs 1B)
- ZDHHC2 (zDHHC palmitoyltransferase 2)
- ZDHHC7 (zDHHC palmitoyltransferase 7)
